pheochromocytoma/paraganglioma syndrome 7
Rattus norvegicus, Rat Genome Database disease ontology annotations

A paraganglioma characterized by the development of neuroendocrine neoplasms, known as paragangliomas that has material_basis_in heterozygous mutation in the DLST gene on chromosome 14q24.

Identifier: DOID:0061222
Synonyms: DLST-RELATED CONDITION; Paragangliomas 7; PGL7; PPGL7
Parent terms: is a Hereditary Paraganglioma-Pheochromocytoma Syndromes
Evidence codes: ISO sequence orthology

Genes annotated directly (1):
- Dlst (dihydrolipoamide S-succinyltransferase): ISO from OMIM; ISO from ClinVar PMID:25741868
